Organism: Homo sapiens
Source: Harmonizome dataset Pathway Commons Protein-Protein Interactions
Set type: interacting protein
Association: protein-protein associations from low-throughput or high-throughput protein-protein interaction data
Measurement: association by data aggregation

Genes (191):
ACTA1, PPP1R15A, KTN1, CLTC, RAE1, PPIA, NPM1, CCDC6, DGKE, H2AX, UBC, GLI3, SRP68, VHL, CTTN, MAP3K1, THRAP3, FASN, HLA-DRB4, ACTBL2, PLA1A, HDLBP, PPM1B, NUCLEOLIN, WDR77,
XRCC5, TMOD3, MCM6, ARR3, LIG4, DGKH, TUBA4A, UBB, UBA52, H2BC17, GSN, HLA-DQA1, CFTR, RGS3, APP, USP19, PPM1A, DISC1, MYO1C, NDUFS1, AKAP1, USP24, HSPA5, TUBA3C, POTEKP,
PLEKHA5, DNAH3, PRMT5, EIF4B, YES1, TULP3, CRKL, CFL1, APC, HSPA9, SF3B2, DHRS2, ARRB1, MCM4, HNRNPA1, PPIL4, DCAF4, MCMBP, ABRAXAS2, POLR1C, BACH2, H1-10, CALD1, NOP10, HLA-DQA2,
TUBA1C, HSPA8, RPS2, GMPS, HNRNPU, NRF1, BUB3, HLA-DQB1, DGKG, RPL6, CLTA, HLA-DRB1, YWHAB, TRIP12, RPL22, PIK3R2, NOLC1, ANXA2, CSN2, BABAM1, SMC3, H4C6, NOTCH1, KIF3B, USP14,
GLI1, S100A9, HLA-DQB2, STXBP5, G3BP1, MCM5, MYH9, HLA-DRB3, FLNA, HLTF, ARHGAP32, STK38L, DMD, HLA-DRA, RPL3, BRCC3, APLP1, KIF3C, PKM, H1-2, DNMT1, RANBP2, KIFAP3, NUP98, MPRIP,
STK38, ACACA, H2AC13, DOCK7, EIF3I, FBXO38, GLI2, HSPA7, RPGR, RBM10, YLPM1, POLR1E, ARRB2, PIK3C2A, MAP3K11, YWHAG, CEP170, BABAM2, NEK1, CAMK2A, KCTD3, EEF1A2, GRB2, SPIN1, TTN,
CPNE8, HUWE1, AP3B1, SUFU, HSPA1B, SAG, SCYL2, HLA-DRB5, ROCK1, TCOF1, POLR2E, DCTN1, POLR1G, HLA-DPB1, PTCH2, POLR1A, SNRPD1, ARPC5, ZRANB2, CALM1, HNRNPH1, PPM1G, LIMA1, ZYX, RPS8,
SCML2, USP7, RPL7A, TUBB, GTF2I, MAP3K10, KIF2C, ZNF207, DGKZ, VIM, HLA-DPA1, MYL6, TMPO, INA, ACTB, DPY30

Set: KIF3A
kinesin family member 3A.  (NCBI Entrez Gene Database, 11127)
Link: http://www.ncbi.nlm.nih.gov/gene/11127
